microRNA set: NR1I2
Species: Homo sapiens
Database: miEAA, NPInter mature

microRNAs (2):
- hsa-miR-615-3p
- hsa-miR-16-1-3p
